# early endosome membrane

Organism: Xenopus laevis
Source: Gene Ontology annotations
Aspect: cellular component
Evidence codes: IEA electronic annotation; ISS sequence or structural similarity

The lipid bilayer surrounding an early endosome.

Genes annotated directly (5):
- epha4.S (EPH receptor A4 S homeolog): located in, ISS
- epha4.L (EPH receptor A4 L homeolog): located in, ISS
- tmem163.L (transmembrane protein 163 L homeolog): located in, ISS; IEA
- pld3.L (phospholipase D family member 3 L homeolog): located in, ISS; IEA
- ephb1.S (EPH receptor B1 S homeolog): located in, ISS; IEA

Genes annotated directly: located in, IEA (108):
- nsg1.S (neuronal vesicle trafficking associated 1 S homeolog)
- napepld.L (N-acyl phosphatidylethanolamine phospholipase D L homeolog)
- inpp5b.L (inositol polyphosphate-5-phosphatase B L homeolog)
- clvs2.L (clavesin 2 L homeolog)
- zfyve28a.S (zinc finger FYVE-type containing 28a S homeolog)
- tmem163.S (transmembrane protein 163 S homeolog)
- mapkap1.L (MAPK associated protein 1 L homeolog)
- gga3.S (golgi-associated, gamma adaptin ear containing, ARF binding protein 3 S homeolog)
- clcn3.L (chloride channel, voltage-sensitive 3 L homeolog)
- pi4k2b.L (phosphatidylinositol 4-kinase type 2 beta L homeolog)
- ocrl.L (oculocerebrorenal syndrome of Lowe L homeolog)
- appl1.L (adaptor protein, phosphotyrosine interacting with PH domain and leucine zipper 1 L homeolog)
- pdlim4.L (PDZ and LIM domain 4 L homeolog)
- snx27.S (sorting nexin family member 27 S homeolog)
- pdlim4.S (PDZ and LIM domain 4 S homeolog)
- snx21.L (sorting nexin family member 21 L homeolog)
- ephb1.L (EPH receptor B1 L homeolog)
- cftr.S (cystic fibrosis transmembrane conductance regulator S homeolog)
- mapkap1.S (MAPK associated protein 1 S homeolog)
- pmepa1.S (prostate transmembrane protein, androgen induced 1 S homeolog)
- snx20.L (sorting nexin 20 L homeolog)
- zfyve16.L (zinc finger FYVE-type containing 16 L homeolog)
- stx7.L (syntaxin 7 L homeolog)
- mmgt1.S (membrane magnesium transporter 1 S homeolog)
- stam.S (signal transducing adaptor molecule S homeolog)
- stam.L (signal transducing adaptor molecule L homeolog)
- abcc4.L (ATP binding cassette subfamily C member 4 L homeolog)
- rab5c.L (RAB5C, member RAS oncogene family L homeolog)
- pikfyve.L (phosphoinositide kinase, FYVE finger containing L homeolog)
- arl8b.L (ARF like GTPase 8B L homeolog)
- stx12.L (syntaxin 12 L homeolog)
- marchf3.S (membrane associated ring-CH-type finger 3 S homeolog)
- zfyve9.L (zinc finger FYVE-type containing 9 L homeolog)
- ehd1.S (EH domain containing 1 S homeolog)
- snx2.S (sorting nexin 2 S homeolog)
- ldlrad4.L (low density lipoprotein receptor class A domain containing 4 L homeolog)
- plekhf2.S (pleckstrin homology and FYVE domain containing 2 S homeolog)
- dagla.S (diacylglycerol lipase, alpha S homeolog)
- gga1.S (golgi-associated, gamma adaptin ear containing, ARF binding protein 1 S homeolog)
- slc39a14.S (solute carrier family 39 (zinc transporter), member 14 S homeolog)
- rab14.S (RAB14, member RAS oncogene family S homeolog)
- abcb6.L (ATP binding cassette subfamily B member 6 (LAN blood group) L homeolog)
- marchf8.L (membrane associated ring-CH-type finger 8 L homeolog)
- sorl1.L (sortilin-related receptor, L(DLR class) A repeats containing L homeolog)
- marchf8.S (membrane associated ring-CH-type finger 8 S homeolog)
- slc15a4.L (solute carrier family 15 member 4 L homeolog)
- snx27.L (sorting nexin family member 27 L homeolog)
- nsg1.L (neuronal vesicle trafficking associated 1 L homeolog)
- mtmr2.L (myotubularin related protein 2 L homeolog)
- lamp5.S (lysosomal associated membrane protein family member 5 S homeolog)
- zfyve28a.L (zinc finger FYVE-type containing 28a L homeolog)
- stam2.S (signal transducing adaptor molecule 2 S homeolog)
- zfyve9.S (zinc finger FYVE-type containing 9 S homeolog)
- tpcn1.L (two pore segment channel 1 L homeolog)
- rab11fip5.L (RAB11 family interacting protein 5 (class 1) L homeolog)
- vps41.S (VPS41, HOPS complex subunit S homeolog)
- syndig1.L (synapse differentiation inducing 1 L homeolog)
- rufy1.L (RUN and FYVE domain containing 1 L homeolog)
- zfyve16.S (zinc finger FYVE-type containing 16 S homeolog)
- appl2.L (adaptor protein, phosphotyrosine interacting with PH domain and leucine zipper 2 L homeolog)
- rab5b.S (RAB5B, member RAS oncogene family S homeolog)
- slc31a1.L (solute carrier family 31 (copper transporter), member 1 L homeolog)
- clcn3.S (chloride channel, voltage-sensitive 3 S homeolog)
- mtmr4.L (myotubularin related protein 4 L homeolog)
- slc31a1.S (solute carrier family 31 (copper transporter), member 1 S homeolog)
- pld3.S (phospholipase D family member 3 S homeolog)
- mtmr2.S (myotubularin related protein 2 S homeolog)
- pmepa1.L (prostate transmembrane protein, androgen induced 1 L homeolog)
- ocrl.S (oculocerebrorenal syndrome of Lowe S homeolog)
- plekhf2.L (pleckstrin homology and FYVE domain containing 2 L homeolog)
- ehd1.L (EH domain containing 1 L homeolog)
- slc15a4.S (solute carrier family 15 member 4 S homeolog)
- snx1.L (sorting nexin 1 L homeolog)
- rab5b.L (RAB5B, member RAS oncogene family L homeolog)
- ntrk1.L (neurotrophic receptor tyrosine kinase 1 L homeolog)
- snx16.S (sorting nexin 16 S homeolog)
- marchf3.L (membrane associated ring-CH-type finger 3 L homeolog)
- snx2.L (sorting nexin 2 L homeolog)
- rab5a.L (RAB5A, member RAS oncogene family L homeolog)
- clvs1.L (clavesin 1 L homeolog)
- washc1.L (WASH complex subunit 1 L homeolog)
- inpp4a.S (inositol polyphosphate-4-phosphatase type I A S homeolog)
- gga1.L (golgi-associated, gamma adaptin ear containing, ARF binding protein 1 L homeolog)
- pi4k2b.S (phosphatidylinositol 4-kinase type 2 beta S homeolog)
- rab4b.L (RAB4B member RAS oncogene family L homeolog)
- inpp4a.L (inositol polyphosphate-4-phosphatase type I A L homeolog)
- LOC108705066 (ephrin type-B receptor 2)
- dagla.L (diacylglycerol lipase, alpha L homeolog)
- cftr.L (cystic fibrosis transmembrane conductance regulator L homeolog)
- stam2.L (signal transducing adaptor molecule 2 L homeolog)
- napepld.S (N-acyl phosphatidylethanolamine phospholipase D S homeolog)
- ldlrad4.S (low density lipoprotein receptor class A domain containing 4 S homeolog)
- snx16.L (sorting nexin 16 L homeolog)
- rab4b.S (RAB4B member RAS oncogene family S homeolog)
- sh3gl1.L (SH3-domain GRB2-like 1 L homeolog)
- arl8b.S (ARF like GTPase 8B S homeolog)
- appl1.S (adaptor protein, phosphotyrosine interacting with PH domain and leucine zipper 1 S homeolog)
- washc2c.L (WASH complex subunit 2C L homeolog)
- slc39a14.L (solute carrier family 39 (zinc transporter), member 14 L homeolog)
- mmgt1.L (membrane magnesium transporter 1 L homeolog)
- plpp2.L (phospholipid phosphatase 2 L homeolog)
- rab5a.S (RAB5A, member RAS oncogene family S homeolog)
- syndig1.S (synapse differentiation inducing 1 S homeolog)
- hgs.L (hepatocyte growth factor-regulated tyrosine kinase substrate L homeolog)
- sh3gl1.S (SH3-domain GRB2-like 1 S homeolog)
- clvs1.S (clavesin 1 S homeolog)
- snx21.S (sorting nexin family member 21 S homeolog)
- kif16b.L (kinesin family member 16B L homeolog)

Identifier: GO:0031901
Parent terms: is a endosome membrane; part of early endosome
